Transcription factor: Erf (Ets2 repressor factor) (part 3 of 3)
Species: Mus musculus
Database: UniBind robust binding sites
Method: ChIP-seq peaks with a well-placed motif match, within 1000 bases of a transcription start site; from most of the collection's experiments

Genes with a site, most supported first, continued:
Tceanc2 Ndc1 Magoh Czib Cpt2 Scp2 Orc1 Prpf38a Cc2d1b Gm12743 Zfyve9 Btf3l4 Txndc12 Cmpk1 Gm24045 Stil Atpaf1 Mob3c Nsun4 Rad54l ENSMUSG00000028700 Gm12951 Mast2 Ipp Tmem69
Gpbp1l1 Ccdc17 C530005A16Rik Prdx1 ENSMUSG00000098491 Mutyh Toe1 Eif2b3 Dynlt4 Btbd19 Rps8 Gm26330 Snord55 Kif2c ENSMUSG00000096280 Rnf220 Dmap1 Med8 Szt2 Elovl1 Cdc20 Tmem125 Ebna1bp2 Cfap57 Slc2a1
Zfp691 Gm12898 Ybx1 Gm37817 Ppih Ppcs Zmynd12 Foxj3 Frg2f1 Edn2 Zfp69 Smap2 Zmpste24 Rlf Cap1 Trit1 ENSMUSG00000086153 Macf1 Rhbdl2 Mycbp Rragc Gm12905 Utp11 Mtf1 Gnl2
Dnali1 Snip1 Meaf6 Gm12932 Zc3h12a Mrps15 Stk40 Map7d1 Trappc3 Adprs Ago3 AU040320 Ncdn Sfpq Zmym6 Tmem35b Smim12 Gjb3 Gjb4 Zscan20 Phc2 Ak2 Nhsl3 ENSMUSG00000087575 Rbbp4
Zbtb8os Zbtb8a Tmem234 Eif3i Txlna Khdrbs1 Gm23845 Tinagl1 Serinc2 Pum1 Srsf4 Ythdf2 Gmeb1 Taf12 Trnau1ap Rcc1 Snora73a Snhg3 Phactr4 Med18 Sesn2 Eya3 Rpa2 Stx12 Gm13033
Fgr Ahdc1 Map3k6 Tmem222 Wdtc1 Slc9a1 Mir5122 Tent5b Kdf1 Nudc Gpatch3 Gpn2 Sfn Pigv Arid1a Hmgn2 Crybg2 Cep85 Cnksr1 Zfp593 Ldlrap1 Tmem50a Rsrp1 Syf2 Srrm1
Rcan3 Nipal3 Ifnlr1 Il22ra1 Pnrc2 Fuca1 Gale Lypla2 Eloa ENSMUSG00000059291 Zfp46 Hnrnpr ENSMUSG00000066178 Zbtb40 ENSMUSG00000085833 ENSMUSG00000089199 Cdc42 ENSMUSG00000101493 Hp1bp3 ENSMUSG00000078519 Ddost Mul1 Pla2g5 Otud3 Micos10
Capzb Ubr4 Padi3 Gm13032 Sdhb Necap2 Fbxo42 ENSMUSG00000085395 Epha2 Zbtb17 ENSMUSG00000048406 Plekhm2 Ddi2 Efhd2 Gm29367 Fhad1 Gm13062 Kazn Prdm2 Pramel12 Dhrs3 ENSMUSG00000082195 Zfp981 Zfp984 Gm20707
Zfp933 2510039O18Rik Mthfr Clcn6 Disp3 Ubiad1 Mtor Exosc10 Tardbp Pex14 Lzic Nmnat1 Tmem201 Gm16188 ENSMUSG00000084807 Gm13065 Spsb1 Eno1 Rere Errfi1 1700045H11Rik Park7 Vamp3 Camta1 Klhl21
Gm9768 Zbtb48 Nol9 Tas1r1 Acot7 Icmt A430005L14Rik Lrrc47 Wrap73 Tprg1l Arhgef16 Ski Faap20 Nadk Slc35e2 Ssu72 Atad3a Atad3aos Vwa1 Mrpl20 Ccnl2 Aurkaip1 Ints11 Cptp Sdf4
B3galt6 Gm16008 Noc2l Gatad1 Krit1 Ankib1 Akap9 Wdr46-ps Cyp51 Fzd1 Cldn12 Steap2 Dbf4 Slc25a40 ENSMUSG00000085352 Rsbn1l Armc10 Fbxl13 Pmpcb Tomm7 Snhg26 ENSMUSG00000081071 Abcb8 Cdk5 Slc4a2
Agap3 ENSMUSG00000104190 Abcf2 Nub1 ENSMUSG00000089475 Rheb Prkag2 Galnt11 ENSMUSG00000054116 Kmt2c Gm43611 Insig1 Gm26608 Cnpy1 Rnf32 Nom1 Dnajb6 ENSMUSG00000053121 Tyms Mir1960 Agbl5 Ost4 Slc5a6 Atraid Cad
Mpv17 ENSMUSG00000101678 Gtf3c2 Eif2b4 Snx17 Zfp513 Ppm1g Nrbp1 Gm9970 Zfp512 ENSMUSG00000106950 Slc4a1ap Supt7l Gm43809 Rbks Babam2 Fosl2 Yes1 ENSMUSG00000107277 Gm43852 Prr14l Depdc5 Ctbp1 Maea Gm43851
Tmem129 Tacc3 Letm1 Nsd2 Nelfa Rnf4 Fam193a Tnip2 Gm22847 Add1 Mir7036b Nop14 Grk4 Htt Hgfac Trmt44 Acox3 Tada2b Cfap184 Tbc1d14 Bloc1s4 Gm43701 Man2b2 Stx18 Zbtb49
Lyar Tmem128 Wdr1 Bod1l Cpeb2 Gm43020 Fbxl5 Gm43182 Gm42555 Gm43183 Gm43184 Gm42966 Med28 Ncapg 1600023N17Rik Lcorl ENSMUSG00000105459 Slit2 ENSMUSG00000029089 Adgra3 Gm42460 Dhx15 9230114K14Rik Pi4k2b Anapc4
Rbpj Pcdh7 4932441J04Rik Arap2 C030018K13Rik Gm3716 Tlr6 Rfc1 Ugdh Smim14 Gm43552 ENSMUSG00000107195 Pds5a Rbm47 Gm26725 Tmem33 Gm40314 Slc30a9 Gm42466 Gnpda2 Nfxl1 Gm43717 Slain2 ENSMUSG00000052154 Fryl
Ociad1 Cwh43 Usp46 Fip1l1 Chic2 Clock Gm7467 Exoc1 Cep135 Aasdh Ppat Paics Srp72 Rest Cenpc1 Uba6 Tmprss11g Tmprss11b Gm16579 Gm43055 Grsf1 Mob1b Cox18 Ankrd17 Mthfd2l
Epgn Ereg Gm19610 Areg Gm19619 Rchy1 Thap6 Cdkl2 G3bp2 Uso1 Sdad1 Nup54 Shroom3 2010109A12Rik Ccni Ccng2 Cnot6l Mrpl1 Bmp2k Gm9484 Antxr2 Gm42759 Gm8041 Prdm8 Cfap299
Prkg2 ENSMUSG00000089809 Hnrnpd Enoph1 Hnrnpdl Sec31a Cops4 ENSMUSG00000087786 Coq2 Hpse Mrps18c Helq Gm43511 Gpat3 ENSMUSG00000087611 Wdfy3 ENSMUSG00000106492 Nudt9 Gm43545 ENSMUSG00000097877 Gbp9 Gbp8 Gbp4 Lrrc8c Zfp326
Zfp644 Gm28039 Tgfbr3 Btbd8 Gm26692 ENSMUSG00000105421 Gm43592 Mtf2 Dr1 Pigg Gm43081 Atp5me ENSMUSG00000118523 Pcgf3 Tmem175 Gak Dgkq Idua Fgfrl1 Gtpbp6 Chfr Golga3 ENSMUSG00000086247 Ankle2 ENSMUSG00000104970
Pgam5 Pole Pxmp2 Fbrsl1 Gm42596 Ep400 Gm15559 Pitpnb ENSMUSG00000099219 Gm27680 Srrd Hps4 2900026A02Rik Sart3 Iscu Coro1c Ssh1 Svop Usp30 Kctd10 Ube3b Gltp Tchp Git2 Mlec
Rnf10 Srsf9 Cox6a1 ENSMUSG00000107288 ENSMUSG00000086849 Gcn1 Prkab1 Vsig10 ENSMUSG00000072688 Wsb2 Rfc5 ENSMUSG00000086075 Fbxo21 ENSMUSG00000088085 Fbxw8 Spring1 Rnft2 Rbm19 Drc10 Tpcn1 Ddx54 Rita1 Oas1c Oas1b Ptpn11
Rpl6 Gm26205 Naa25 Tmem116 Erp29 Acad10 Brap Gm43571 Mir7031 Sh2b3 Vps29 Rad9b Arpc3 Atp2a2 Ift81 P2rx4 Camkk2 Gm43684 Orai1 ENSMUSG00000106555 Gm38102 AI480526 4932422M17Rik Diablo Gm42651
Hcar2 Vps37b ENSMUSG00000106261 Gm43661 Ogfod2 ENSMUSG00000085433 Arl6ip4 Cdk2ap1 Sbno1 ENSMUSG00000099144 Gm37415 Kmt5a Snrnp35 Ddx55 Gtf2h3 Eif2b1 Atp6v0a2 Ncor2 Scarb1 Ubc Gm10382 Dhx37 Gm43752 Aacs Slc15a4
Gm43474 Zfp11 Psph Cct6a Chchd2 Nupr2 Tpst1 Rabgef1 Ndufa12-ps Tyw1 Rcc1l B230377A18Rik Gtf2i Wbscr25 Abhd11 Bcl7b Baz1b Nsun5 Por Styxl1 Mdh2 ENSMUSG00000085026 Hspb1 Ywhag Ssc4d
Polr2j Lrwd1 Alkbh4 Prkrip1 Fis1 Plod3 Znhit1 Ap1s1 Trim56 Mir8116 Ufsp1 Srrt Pop7 9130604C24Rik ENSMUSG00000029720 Fbxo24 Lrch4 Ppp1r35 Zcwpw1 Pilrb1 ENSMUSG00000106478 Pilrb2 Gm43495 Azgp1 Zkscan1
Zscan21 Zfp113 Cops6 Ap4m1 Mcm7 Mblac1 Lamtor4 Trappc14 6330418K02Rik Pdgfa 6330403L08Rik Dnaaf5 ENSMUSG00000086873 Get4 Cox19 Gpr146 Ints1 Mafk Psmg3 Gm26938 Mad1l1 Mrm2 Nudt1 Snx8 Lfng
Gm43703 Iqce Brat1 Ap5z1 Fbxl18 Actb Rnf216 Spdye4b Rbak Zfp12 Kdelr2 Gm20635 Daglb Fam220a Smim10l3 ENSMUSG00000097287 Eif2ak1 Ccz1 ENSMUSG00000093856 Bri3 Arpc1a Arpc1b Pdap1 Bud31 Ptcd1
Cpsf4 Atp5mf Zkscan5 Zfp655 Rnf6 Cdk8 Gm25091 Gm23202 Rasl11a Gtf3a Mtif3 Polr1d Pomp Katnal1 8430423G03Rik Gm15406 Gm15408 Hsph1 ENSMUSG00000106674 N4bp2l2 ENSMUSG00000097321 Rfc3 Pon2 Mios Rpa3
Umad1 Gm45062 Coxfa4 Phf14 Tmem168 Samtor Smim30 1110019D14Rik Gm4876 Cav2 Met St7 ENSMUSG00000098567 ENSMUSG00000098767 ENSMUSG00000098874 ENSMUSG00000098525 Wasl Pot1a Zfp800 Arf5 Snd1 Rbm28 Impdh1 Garin1b Atp6v1f
Tnpo3 Nrf1 Rncr4 Ube2h 1700095J07Rik ENSMUSG00000087846 Zc3hc1 Tmem209 Ssmem1 Copg2 ENSMUSG00000085321 Mir29a Lncpint Gm43293 Chchd3 Akr1b8 Cald1 Nup205 Stmp1 Mtpn Trim24 Zc3hav1l Zc3hav1 Ift56 Ubn2
Fmc1 Klrg2 Slc37a3 Mkrn1 Gm10244 Adck2 Mrps33 Agk Ssbp1 Trbv31 ENSMUSG00000107543 Zyx Arhgef5 Gm44731 Tpk1 Zfp398 Zfp777 ENSMUSG00000092928 Zfp746 Krabd3 Gm16630 Lrrc61 Repin1 Gm44965 Malsu1
Ccdc126 Stk31 Pals2 Osbpl3 Cycs 5430402O13Rik Hnrnpa2b1 Cbx3 ENSMUSG00000099068 Hoxa4 Hoxa9 Mir196b Hoxa10 Hoxa11 ENSMUSG00000086427 ENSMUSG00000098435 ENSMUSG00000098717 ENSMUSG00000098969 ENSMUSG00000098683 Evx1os Tax1bp1 Gm43966 Plekha8 Znrf2 Gm44185
Lsm5 Nt5c3 Vmn1r4 Lancl2 Ccser1 ENSMUSG00000097924 Smarcad1 Tnip3 Mad2l1 Gm42889 Tacstd2 Rprl1 Rpia Rnf103 Immt Gm44771 0610030E20Rik Gm45051 Vamp5 Vamp8 Ggcx Mat2a Particl Tgoln1 Tcf7l1
Kcmf1 ENSMUSG00000107440 Gcfc2 Eva1a Pole4 Hk2 Aup1 Htra2 Dqx1 Pcgf1 ENSMUSG00000079511 Ccdc142 Mrpl53 ENSMUSG00000087578 Mogs Wbp1 Ino80b Rtkn Bola3 Tet3 B230319C09Rik Dguok Stambp Nagk Paip2b
Zfp638 Spr Rab11fip5 Cct7 Pradc1 Dusp11 4930553P18Rik Tgfa Timcc Snrpg C87436 ENSMUSG00000101655 Snrnp27 Gmcl1 Gm44036 Anxa4 Aak1 2610306M01Rik Aplf E230015B07Rik Rab43 Isy1 Cnbp ENSMUSG00000107798 Copg1
Rab7 Rpn1 Eefsec ENSMUSG00000107561 Ruvbl1 Sec61a1 Gm44430 Abtb1 Gm15612 Mcm2 Gm44207 Chchd6 Iqsec1 Xpc Lsm3 Ccdc174 Gm44712 Rbsn Slc25a26 Eogt Gm44065 Tmf1 Uba3 Arl6ip5 Frmd4b
Mitf Gm20705 Gm33201 Rybp Shq1 Ppp4r2 Trnt1 Crbn Setmar Bhlhe40 0610040F04Rik Arl8b Edem1 Rad18 Brpf1 Gm43935 Ogg1 Gm15492 Tada3 Arpc4 Jagn1 Il17rc Emc3 Fancd2 Brk1
Vhl Tatdn2 Sec13 Gm15083 Hrh1 Atg7 Vgll4 Timp4 Mkrn2 Raf1 ENSMUSG00000107994 Tmem40 Rpl32 Snora7a Tmcc1 ENSMUSG00000092625 Marchf8 Gm44957 Zfp422 ENSMUSG00000042087 Csgalnact2 Bms1 Zfp248 Dcp1b Adipor2
Erc1 Rad52 ENSMUSG00000097831 Ninj2 Il17ra Atp6v1e1 Bcl2l13 Gm44260 Bid Pex26 M6pr Gm16556 Apobec1 Nanog Foxj2 Gm26826 Necap1 Pex5 Phb2 Emg1 Mir141 Gm29008 Grcc10 Rnu7 Tpi1
Cdca3 Usp5 P3h3 Zfp384 Ing4 Gm44597 Gapdh Mrpl51 Ncapd2 ENSMUSG00000030337 Ltbr Tnfrsf1a ENSMUSG00000101191 Ndufa9 Tigar Parp11 Tspan9 ENSMUSG00000056771 ENSMUSG00000107946 2310001H17Rik Gm47861 Klra2 Magohb Gm44958 Styk1
Smim10l1 ENSMUSG00000108196 Dusp16 Gpr19 2810454H06Rik Lockd Ddx47 Gprc5a Gm15476 H2aj ENSMUSG00000105415 Wbp11 BC049715 Arhgdib Rerg Eps8 Strap Dera Pyroxd1 Recql Golt1b Cmas ENSMUSG00000107839 Gm31108 Bcat1
Irag2 Etfrf1 Dnai7 Kras Sspn Itpr2 Fgfr1op2 Ints13 Med21 Stk38l Ppfibp1 Mrps35 Klhl42 Pthlh Ccdc91 ENSMUSG00000072660 Ergic2 4732416N19Rik Ipo8 2610017A05Rik Caprin2 Sinhcaf ENSMUSG00000085355 Dennd5b Amn1
AU018091 Myadm Gm44151 Cnot3 ENSMUSG00000085039 Leng1 Gm15929 Tmc4 Leng8 D030047H15Rik Leng9 Eps8l1 Ppp1r12c Ppp6r1 Gm44878 Tmem238 Ube2s Zfp628 Zfp579 Zfp524 Fiz1 Gm44973 Zfp580 U2af2 Gm45133
Epn1 Zfp787 Gm45841 Gm36371 ENSMUSG00000098900 ENSMUSG00000110105 Clcn4 Mir5620 Zfp606 Zfp110 Zfp446 Zbtb45 Chmp2a Ube2m Mzf1 Nop53 ENSMUSG00000093249 Kptn Dhx34 Inafm1 Ccdc9 Tmem160 Slc1a5 Calm3 Gm44613
Mill2 Pglyrp1 Sympk Foxa3 Six5 Fbxo46 Opa3 Vasp Fosb Ercc1 Klc3 Gemin7 Clasrp Clptm1 Tomm40 Lncob1 Nectin2 Cblc Gm16174 Bcl3 Gm16184 Pvr ENSMUSG00000090075 Zfp180 Zfp112
Zfp235 Zfp111 Zfp108 Zfp93 Smg9 Zfp428 Phldb3 Rps19 Arhgef1 Pafah1b3 Megf8 4732471J01Rik Lipe Tgfb1 Ccdc97 Snrpa Actmap Itpkc Numbl ENSMUSG00000084974 Ltbp4 Gm20479 Sertad1 Hipk4 Pld3
2310022A10Rik Akt2 ENSMUSG00000108592 Zfp607b Zfp60 Zfp59 Zfp974 Gm26891 Zfp780b Zfp850 Psmc4 Fbl ENSMUSG00000109015 Eid2 Timm50 Supt5 Rps16 ENSMUSG00000077711 Plekhg2 Zfp36 Pak4 Samd4b Sirt2 Nfkbib Gm44699
Map4k1 Eif3k Psmd8 2200002D01Rik Sipa1l3 Zfp84 Zfp790 Zfp420 Zfp27 Mir7668 Zfp383 Zfp568 Zfp14 Zfp82 ENSMUSG00000108926 Capns1 E130208F15Rik Lin37 Psenen U2af1l4 Gm49396 Cox6b1 Rbm42 Usf2 Gm17077
Scn1b ENSMUSG00000104113 Uba2 Gpi1 Garre1 Kctd15 ENSMUSG00000093153 Nudt19 ENSMUSG00000097509 Pdcd5 Tshz3 Uri1 Ccne1 Zfp619 Gm44573 Gm33989 2610021A01Rik Zfp715 Gm44539 Etfb Etfbl Gm44818 Klk10 Emc10 Garin5a
Nr1h2 Vrk3 Zfp473 Atf5 ENSMUSG00000074141 Nup62 Akt1s1 Tbc1d17 Mir707 Pnkp Med25 Ap2a1 Scaf1 Rras Prr12 Rps11 Pih1d1 Aldh16a1 Trpm4 Ppfia3 Mtag2 Gm45619 Ntf5 Gys1 Ruvbl2
Bax Nucb1 Plekha4 Ppp1r15a Dbp Sphk2 Rpl18 ENSMUSG00000003271 Cyth2 Gm45444 Grwd1 ENSMUSG00000110020 Kdelr1 Emp3 Odad1 Gm45442 Gm45628 Tsg101 Uevld Gm14377 ENSMUSG00000077110 Prmt3 Fancf Tubgcp5 Cyfip1
Nipa2 ENSMUSG00000087178 Herc2 Gm34121 Atp10a Mkrn3 Klf13 Mir6416 Mtmr10 Gm45212 Mphosph10 Mcee Nsmce3 Tjp1 Tars3 Tm2d3 1810008I18Rik Gm44752 Lrrk1 ENSMUSG00000109039 Cers3 Mef2a ENSMUSG00000109329 Lrrc28 ENSMUSG00000109021
1700011C11Rik Mctp2 Gm5335 Gm44686 Slco3a1 Akap13 Det1 ENSMUSG00000108791 Aen Ap3s2 ENSMUSG00000097699 Arpin Idh2 Cib1 Gdpgp1 Ngrn Vps33b Hddc3 Furin Gm44851 Crtc3 Iqgap1 Wdr73 Zfp592 Gm44899
Whamm Ramac Btbd1 Gm20744 Efl1 Saxo2 ENSMUSG00000109383 ENSMUSG00000085080 Tlnrd1 Abhd17c ENSMUSG00000097016 Ctxnd1 Zfand6 2610206C17Rik Ctsc Rab38 Hikeshi Picalm 2310010J17Rik Tmem126a Gm44907 Ccdc90b Ankrd42 Gm37008 Ddias
Alg8 Ndufc2 Clns1a Rsf1os2 Tsku Gm44507 Gdpd5 Rps3 Snord15a Rnf169 Pold3 Lipt2 Coa4 Mrpl48 Rab6a Fam168a Arhgef17 P2ry2 Fchsd2 ENSMUSG00000110301 Clpb Inppl1 Anapc15 Lamtor1 Tomt
Lrrc51 Numa1 Pgap2 Nup98 Rhog Stim1 Rrm1 Trim6 Usp17la Arfip2 ENSMUSG00000089847 Gm45799 Rrp8 Ilk Taf10 Ppfibp2 Lmo1 Rpl27a Tmem9b 4930431P19Rik Tmem41b Gm23100 Ipo7 Zfp143 ENSMUSG00000073867
Wee1 Swap70 Sbf2 Ctr9 Zbed5-ps Tead1 ENSMUSG00000085945 Bmal1 Gm45614 Copb1 Gm15500 Snord14a Rps13 Gm44777 Pik3c2a ENSMUSG00000108461 Arl6ip1 Itpripl2 Ccp110 Vps35l ENSMUSG00000108979 Knop1 Iqck Thumpd1 Rexo5
Eri2 Lyrm1 Dcun1d3 Mosmo ENSMUSG00000097343 Gm15774 Slc68a2 Cdr2 Cog7 Gm44987 Ubfd1 Ears2 Dctn5 Palb2 Nsmce1 Katnip Gtf3c1 Xpo6 Spns1 Rabep2 Sh2b1 Eif3c Gm25579 Bola2 Slx1b
Ypel3 ENSMUSG00000055323 Ppp4c Aldoa Kctd13 Gm21984 Sez6l2 Asphd1 Kif22 Cd2bp2 Zfp553 Sephs2 Gm44729 Zfp768 Zfp747 Zfp764l1 Zfp688 Fbrs Srcap 1700008J07Rik Phkg2 Gm28198 Bcl7c Mir762 Fbxl19
Setd1a Bckdk Kat8 Fus Bag3 Mcmbp Sec23ip Gm44672 Wdr11 Fgfr2 Nsmce4a Plekha1 ENSMUSG00000086108 Oat Fam53b Eef1akmt2 Abraxas2 Ctbp2 Edrf1 Uros Bccip Dhx32 Fank1 Ptpre 5830432E09Rik
Mgmt Zfp511 Tubgcp2 Echs1 Mtg1 Bet1l Ric8a Gm45785 Sirt3 Psmd13 Ifitm2 Gm45717 Ifitm6 Hras Lrrc56 Rassf7 Phrf1 Gatd1 Slc25a22 Pidd1 Rplp2 Ap2a2 Tollip Mob2 Dusp8
ENSMUSG00000109958 Krtap5-4 Ctsd Lsp1 Mrpl23 Tspan32os Cd81 R74862 Tssc4 Slc67a1 Tnfrsf26 E230032D23Rik Mrgpre Cttn Gm14376 Ppfia1 Fadd LTO1 Bc1 Tpcn2 Xab2 Pet100 Trappc5 Gm45231 Rprl3
Snapc2 Ccl25 Elavl1 Gm7461 Gm6410 Efnb2 ENSMUSG00000040467 Naxd Tubgcp3 4931415C17Rik Cul4a Pcid2 Cdc16 Gm21769 6820431F20Rik 2610005L07Rik Nek3 Vps36 Mrps31 Gm45453 Smim19 Slc20a2 Ikbkb Plat Kat6a
Gins4 Golga7 Gm45412 Plekha2 ENSMUSG00000110148 Tacc1 Nsd3 Ddhd2 Gm17484 Lsm1 Bag4 Pomk Fnta Gm45411 Rnf170 Hook3 Gm45692 Thap1 Zfp703 Plpbp ENSMUSG00000091154 Brf2 Eif4ebp1 ENSMUSG00000109953 Nrg1
Ppp2cb Ubxn8 Gtf2e2 ENSMUSG00000049476 Dctn6 ENSMUSG00000110015 Mfhas1 Cldn23 Lonrf1 ENSMUSG00000081316 Tusc3 Mtus1 Pcm1 Tlr3 Gm45542 Ufsp2 Cfap96 Cfap97 Cenpu Casp3 Primpol Irf2 Gm16675 ENSMUSG00000110264 Stox2
Rwdd4a Trappc11 Ing2 ENSMUSG00000074357 Cdkn2aip E030037K01Rik Dctd ENSMUSG00000100706 Aga Vegfc Spcs3 Fbxo8 Cep44 Hmgb2 Galnt7 ENSMUSG00000110289 ENSMUSG00000109797 Hpf1 Clcn3 ENSMUSG00000045746 Nek1 Cpe Msmo1 Klhl2 Tma16
Naf1 Psd3 Gmip Ndufa13 Tssk6 Sugp1 Mau2 Nr2c2ap Borcs8 Rfxank ENSMUSG00000079033 Tmem161a Slc25a42 Armc6 Sugp2 Cope Ddx49 Uba52 Pgpep1 Jund ENSMUSG00000080058 Ccdc124 Myo9b Haus8 Use1
Nr2f6 Dda1 Gtpbp3 Ccdc194 Mvb12a Colgalt1 Zfp882 Tpm4 Rab8a Gm16091 Ap1m1 Klf2 Eps15l1 Gm45779 Calr3 1700030K09Rik Cherp Med26 Tmem38a Smim7 Nwd1 Sin3b Tom1 Gm45822 Hmox1
Mcm5 Prmt9 Tmem184c Slc10a7 Rbmxl1 Lsm6 Zfp827 Smarca5 Noazfp Elmod2 Ndufb7 Dnajb1 Gipc1 Ddx39a Adgrl1 Samd1 Mir8111 Misp3 Mir1199 Rfx1 C330011M18Rik Brme1 Cc2d1a D8Ertd738e Yju2b
Gm50464 Trmt1 Gadd45gip1 Rad23a Farsa Gcdh Prdx2 Rnaseh2a Thsd8 ENSMUSG00000118643 Junb Trir Tnpo2 Dhps Wdr83 Wdr83os 4921524J17Rik 1700051O22Rik Lonp2 ENSMUSG00000098534 Zfp423 Tent4b Brd7 Nod2 Chd9
Gm45640 Aktip Gm45665 Crnde Lpcat2 ENSMUSG00000109669 Amfr Bbs2 Gm15889 Herpud1 Gm15890 Psme3ip1 Rspry1 Cfap20 Csnk2a2 Gins3 Setd6 Sap18b Cklf Nae1 Ca7 Ciao2b Ces2e Ces2f Ces2g
Cbfb Elmo3 Tmem208 Fbxl9 Zdhhc1 Pard6a Acd Gfod2 Thap11 Edc4 Pskh1 Slc12a4 Nfatc3 Slc7a6 Slc7a6os Prmt7 Zfp90 Cdh1 Sntb2 Vps4a Gm16208 Terf2 Mir7075 Nfat5 Psmd7
Txnl4b Dhx38 Dhodh Phlpp2 Gm17344 Vac14 Cog4 Sf3b3 Ddx19a Pdpr ENSMUSG00000084808 Rfwd3 Mlkl Gm24793 Mir1957b Znrf1 Zfp1 Bcar1 Tmem231 Gabarapl2 Adat1 Mon1b Wwox Gcsh Plcg2
Sdr42e1 ENSMUSG00000087707 Mlycd Osgin1 Mbtps1 Taf1c Gm45747 Meak7 Cotl1 Zdhhc7 A130014A01Rik Gse1 1700016A09Rik Cox4i1 Emc8 Gm27021 Klhdc4 ENSMUSG00000077421 ENSMUSG00000097812 Gm37497 Cdt1 Aprt Ankrd11 2810013P06Rik Spire2
Tcf25 Abcb10 Cog2 2310022B05Rik Arv1 Ttc13 Fsaf1 Gnpat Sipa1l2 Kcnk1 Coa6 Gm45805 ENSMUSG00000110498 Gm26397 Tomm20 Rbm34 Itgb1 Zfp1006 Alkbh8 Kbtbd3 Aasdhppt Dcun1d5 Dync2h1 Birc3 Gm18160
Mtmr2 Cep57 Fam76b Cwc15 Kdm4d Amotl1 Med17 Zfp558 Zfp317 Zfp560 ENSMUSG00000110910 Zfp26 Zfp266 Zfp846 Fbxl12os Gm48069 Fbxl12 Ubl5 Ppan Eif3g Dnmt1 Mrpl4 Fdx2 Gm49373 Raver1
ENSMUSG00000086016 ENSMUSG00000111497 Cdc37 Atg4d Kri1 Ap1m2 Slc44a2 Dnm2 Yipf2 Timm29 Smarca4 Ldlr ENSMUSG00000097155 Dock6 Prkcsh Odad3 Zfp653 Gm16845 Gm49318 Elof1 ENSMUSG00000111856 Dpy19l1 Gm47772 Herpud2 Gm29642
Septin7 Snx19 ENSMUSG00000111109 St14 Gm31408 Arhgap32 St3gal4 4930581F22Rik Tirap Srpra Foxred1 Rpusd4 Sir2l1 Ddx25 Pus3 Stt3a Gm26787 Slc37a2 Gm48081 Ccdc15 Robo4 Msantd2 Tbrg1 Zfp202 Gm16096
Hspa8 ENSMUSG00000110981 Sorl1 Arhgef12 Nectin1 Cbl Nlrx1 C2cd2l Dpagt1 Hmbs Vps11 Hyou1 ENSMUSG00000111088 Slc37a4 Rps25 Trappc4 ENSMUSG00000060380 Bcl9l Gm47205 Ddx6 Arcn1 Ift46 Kmt2a ENSMUSG00000110773 Atp5mg
Mpzl2 Mpzl3 Gm48840 Cep164 Pcsk7 Rnf214 Sidt2 Pafah1b2 Zpr1 Cadm1 Usp28 Ankk1 Pts Gm47077 Sdhd Timm8b Pih1d2 Nkapd1 2310030G06Rik Fdxacb1 Cfap68 Ppp2r1b Sik2 2010007H06Rik Pou2af3
Rdx Zc3h12c Ddx10 Poglut3 Npat Atm Cul5 Gm16124 Dmxl2 Cib2 Dnaja4 Mir5710 Psma4 AY074887 Pstpip1 Gm47175 Snx33 Imp3 Snupn Ptpn9 Man2c1 Man2c1os Commd4 Prmt2ip Ppcdc
Cox5a Fam219b ENSMUSG00000097445 Ulk3 Csk Edc3 Arid3b Ubl7 Stra6 Pml Stoml1 Neo1 Adpgk Bbs4 Arih1 Hexa Parp6 Pkm Lrrc49 Rplp1 Kif23 Glce Mir5133 Map2k5 2300009A05Rik
Gm16759 Aagab Iqch Smad3 Rpl4 Zwilch Dis3l Rab11a Ints14 Dpp8 Parp16 Pdcd7 Plekho2 Rbpms2 Zfp609 Trip4 Csnk1g1 Ppib Snx1 Ciao2a Usp3 Rps27l Tpm1 Gm22145 Bnip2
Gm28731 Gtf2a2 Sltm Mindy2 Adam10 Polr2m Myzap Gm37879 Tcf12 Gm27255 Rfx7 4930509E16Rik Ccpg1 Pierce2 Pigb Pigbos1 Rsl24d1 Atosa Arpp19 Mapk6 4933433G15Rik Tmod3 Sack1b Cilk1 C920006O11Rik
LOC118567730 Eef1a1 Slc17a5 Cox7a2 Cdc50a 4930429F24Rik Myo6 Mei4 Phip Gm39384 Tent5a Ube3d Snx14 Ctsh Plscr1 Plod2 B430319G15Rik Dipk2a Gm29395 U2surp Gm28424 Atr 1700065D16Rik Tfdp2 Atp1b3
ENSMUSG00000100522 Rasa2 Nmnat3 Copb2 ENSMUSG00000051074 Mrps22 Armc8 Dbr1 Dzip1l Nck1 Msl2 Gm28979 Cep63 Anapc13 Topbp1 Dnajc13 Gm37563 Mrpl3 Nudt16 Aste1 Nek11 Atp2c1 Pik3r4 Ppm1m Alas1
Gm33564 Dusp7 Rpl29 Parp3 Rrp9 Rad54l2 Dcaf1 Rbm15b Cish Gm17040 Hemk1 Tmem115 Tusc2 Hyal2 Hyal3 Naa80 ENSMUSG00000102324 Rbm5 Traip Gmppb Rnf123 Apeh 4930447F24Rik Dag1 Nicn1
Rhoa Tcta Gpx1 Gm37401 Usp4 Klhdc8b Ccdc71 Usp19 Qars1 Qrich1 Mir425 Ndufaf3 ENSMUSG00000092915 ENSMUSG00000103103 Mir191 Dalrd3 Ip6k2 Gm23034 Slc26a6 Trex1 Plxnb1 Nme6 ENSMUSG00000070282 Dhx30 Smarcc1
Elp6 Scap Kif9 Klhl18 Setd2 Als2cl Tmie Pdcd6ip Clasp2 Ubp1 Cnot10 Dync1li1 Cmtm6 Cmtm7 Rbms3 Gm17396 Cmc1 Gm17399 Plcd1 Acaa1a Acvr2b Gorasp1 Ttc21a Csrnp1 ENSMUSG00000111639
Slc25a38 Rpsa Eif1b D830035M03Rik 5830454E08Rik Ulk4 ENSMUSG00000110863 Ano10 Tcaim Zfp445 1110059G10Rik Kif15 Tmem42 Gm9856 Gm49323 Cdcp1 Limd1 Sacm1l Lztfl1 Fyco1 Ppp2r3d Usp27x Gm14379 Ccdc120 Otud5
Porcn B630019K06Rik Dynlt3 Rpgr Med14 Gm14634 Usp9x Ddx3x Uba1 Slc25a5 Steep1 Nkap Ndufa1 Rnf113a1 Zbtb33 Cul4b Mcts1 Thoc2 Xiap Stag2 Aifm1 Slc25a14 Rbmx2 Rap2c Mbnl3
Fmr1 ENSMUSG00000098736 F8a Trex2 Bcap31 Abcd1 Idh3g Ssr4 Hcfc1 Emd ENSMUSG00000015290 Slc10a3 Mpp1 F8 Fundc2 Vbp1 Tab3 Gk Eif2s3x Las1l Msn Eda2r Igbp1 Nono Ercc6l
Abcb7 5530601H04Rik Atrx Atp7a Cstf2 Timm8a1 Rpl36a Morf4l2 Rbm41 Mid2 Acsl4 Tmem164 Pak3 Gnl3l Ribc1 Smc1a Kdm5c Nbdy ENSMUSG00000109128 Sat1 Mbtps2 Rps6ka3 Bclaf3 Zrsr2 Siah1b
Piga Tceanc Gm15261 Hccs Gm15246 ENSMUSG00000086695
